CENPBD1 (CENPB DNA-binding domain containing 1, pseudogene)
Homo sapiens, ChEA3 tissue library, circulatory

Content: genes co-expressed with the factor in samples of this tissue

Co-expressed genes (300):
SPATA2, YTHDF1, ZNF764, TXN2, ZNF212, SOX12, MED19, RANBP3, HDHD3, COPS7B, ZNF414, TJAP1, REXO1, CISD3, PIGQ, ZNF579, UBIAD1, MRPL34, APOBEC3F, DDA1, PIP4P1, MAZ, AARSD1, INTS15, UBE2M,
ACTMAP, BLOC1S3, MIR1915HG, QRICH1, DEDD, SLC35A2, DUSP7, PLAGL2, GRB2, NCOA5, TIMM44, GTF3C5, DENND6B, HNRNPA0, ZNF213, TIMM22, AC004381.6, PYGO2, NFKBIB, IP6K2, TCF3, CHRAC1, SP2, JUND, ELP5,
PCIF1, SRC, AKIP1, PITPNA, HOXA3, ARFIP2, ZNF202, ANKRD16, PCBP2, DCAF12, COG7, CTD-2583A14.11, GDE1, GPR137, PIAS4, TFPT, RNF215, PTPMT1, PACC1, EIF5A, ZNF865, SCAMP3, ALKBH4, SCAMP4, PEPD,
RCC2, CNP, AP4M1, RNF19B, TOX4, CTDNEP1, CIAO3, NUDT17, PEX16, NOL3, TMUB2, TBC1D17, LTB4R, DNAAF2, POLR1C, ANKRD13B, BAX, FBXO44, FIS1, RGS14, TMEM201, RCE1, RAB36, GATAD2A, KMT5C,
CABLES2, TMEM38A, GSK3A, CLPP, MTHFSD, FBXL15, LRRC47, ZCCHC3, CDR2L, ORAI1, THAP7, WDR83, CIZ1, FGD1, RP11-791G16.2, PEDS1, ERF, PSMG3, GEMIN7, TOR2A, BAP1, NR2C2AP, ELP6, TMEM184B, MLST8,
FIZ1, ZC3H4, ZNF821, MSTO1, DSTNP2, LENG1, DGAT1, TACO1, PRCC, UBXN6, B9D2, ZNF341, TUSC2, SLC2A8, ZNHIT1, FAM110A, SLC39A3, TUT1, C20orf96, FBXO46, UBE2Q1, NPEPL1, CPB1, PAX6, ZMYND10,
CNN2, PGP, SLC10A3, PPT2, FOXD2, CNOT11, IGHMBP2, P2RY11, SETD1A, ABHD11, SWSAP1, LRFN3, TIMM29, ASB16, LSM14B, SF3A2, MED10, CSK, DMWD, COASY, TUBA5P, MED29, ZDHHC24, MAST1, TLNRD1,
SLC26A11, LIME1, TLE5, SPACA9, ASB6, OTUB1, ZSCAN22, ALX3, CLBA1, ZNF384, PAK4, SHH, GFER, ZDHHC18, TFAP2C, HOXA5, ENTREP3, KHSRP, AZU1, SZRD1, ANXA2R, DOLPP1, CXXC1, OTUD5, THAP3,
FBRSL1, ZNF317, DLGAP4, USP27X, CDK11B, GDF11, TIMM50, SAMD1, LPCAT4, RSPH10B2, HMG20B, PELP1, KMT5A, ZNF740, TMEM69, HOMEZ, VAMP2, GLTP, CH507-9B2.1, PRR19, RP4-635E18.9, CDPF1, BRICD5, RPS16, TOR3A,
ZNF580, ARAF, ATG4D, RPL12P38, CCDC24, RNPEPL1, WNT3, NPRL3, ATXN7L2, FTH1P20, HMGN1P14, MRPL2, DNLZ, HNRNPL, ZNF786, RANBP10, RP11-339B9.1, ECH1, TAPBP, PNKD, SERTAD3, RSPH10B, TRAF4, FUT2BP, UQCC3,
OLA1P2, UBE2G1, CLPTM1, CNOT3, GADD45GIP1, SNTG1, RBM42, HTR1D, PEX39, RP11-367E12.4, QPCTL, CCDC163, KPTN, TNFSF13, RP11-468E2.4, MON1A, CFAP157, RND1, PATZ1, GIT1, CES4A, MON1B, CMC4, CCR6, COX16,
RUSC1, ARMC7, MARK2, TONSL, TRIML2, MOB3A, MRPL49, VPS37B, KDM8, CHST14, GLOD4, SLC26A4, UBL7, XRCC1, GNA12, PAQR7, ATP6V0C, EXO5, HPS1, MAP2K7, RNF122, SALL4, EMC8, FAAP20, CTU1
